ZNF436 (zinc finger protein 436)
Homo sapiens, ChEA3 tissue library, other lower GI

Content: genes co-expressed with the factor in samples of this tissue

Co-expressed genes (300):
SF3B1, DMTF1, TBC1D4, FAN1, POGZ, ZNF514, DDX17, TASOR, SMAD4, OGT, ZNF146, PIKFYVE, LONRF1, ZMYM2, FBXO28, TARBP1, DDX5, SRSF6, PHF10, LMBR1, CDC16, RNF150, DHX15, MIOS, OSBPL9,
ZC3H11A, GFM2, EPS15, KLHL12, DPY19L3, SH3YL1, CEP192, WDR48, XPO1, XPR1, ZBTB1, ATP2C1, AP3M1, SPIN1, UBA3, SLC71A2, MFN1, HP1BP3, ELP1, ZMYND11, TCF12, CPSF6, WDR27, KIAA0232, CEP95,
SLC35B3, ADAM22, HNRNPR, SLF2, HBP1, MED23, NEMP1, MARCHF7, AP1G1, RPRD1A, THOC1, ZNF740, TIA1, WDR19, ZFP62, KDM1B, PCMTD1, MEX3C, SEPTIN2, MTR, WDR11, ZFP28, ZSCAN26, CLK4, ZNF207,
TENT2, MCCC2, GTF3C4, CCDC14, CSTF2T, VPS8, NPEPPS, PCF11, SLC71A1, COG3, ATF2, ACSL3, RSRP1, NFYA, RANBP2, FAM111A, SP3, PAN3, PTPRG, ZC3H7A, SMAD9, PIGN, AHSA2P, LUC7L2, MON2,
ZNF84, FAM20B, CDK13, GPCPD1, HNRNPK, SS18, MAP3K7, SMARCAD1, MATR3, RBL2, CREBZF, USP9X, RBM5, RASA1, RC3H2, PRKD3, LANCL1, CDC23, ATR, PDS5A, DPY19L2P1, FZD6, FHIP2A, PGM3, ARHGAP21,
ADNP, HECTD2, ORMDL1, KATNBL1, ZNF248, ZFAND5, ZNF638, FUBP1, TNKS2, PPM1B, GSPT1, ZNF75D, ATOSA, PAIP1, PPP6R3, PLA2G4A, MYSM1, NUP54, ZNF224, AMD1, SPIN3, SACM1L, PDCD6IP, ZNF12, UBR7,
YTHDC2, RYK, UBE3A, ALCAM, NUP58, PAPOLA, THUMPD1, UBE4A, ZNF655, MIB1, OXR1, BAG5, NCBP1, KLHL2, PCNX4, ALG10B, GRSF1, REPS1, RAD21, MBTD1, ZSCAN29, MAP4K5, HNRNPH2, ARHGAP20, POLR2B,
IQCB1, ZDHHC2, TOP2B, HECTD1, AADAT, BTBD1, MSL1, GPBP1, SFPQ, SRP9, NKTR, TRIM33, MAP2K4, PARP6, PTAR1, LYPLA1, JAK1, TIAL1, FBXO38, BICRAL, POLI, AGO4, CBFB, RALGAPB, DYRK1A,
VPS54, ZNF41, PPP4R2, TNKS, ZNF83, FBXW2, RPS6KC1, EIF4G2, PUM2, NCKAP1, RCOR3, GSAP, GOLGA8N, DPY19L2, ALG13, CMTR2, HAUS6, TOPBP1, HIBCH, SLC25A40, RBM26, WDR35, GASK1B, RCOR1, MRTFB,
CASD1, RBM12, NUP160, ABCC5, SNX14, HSPA4, TPP2, PPM1L, SRSF1, USO1, RELCH, KLHL9, ZNF266, NUP133, PJA2, TRAPPC13, TAS2R5, CUL3, TMEM168, SLFN11, PCMTD2, IMPACT, CPNE3, SLC35A5, PAFAH1B1,
PLEKHF2, FAM149B1, WAC, RCBTB1, INTS6L, RAD54B, GNPTAB, G3BP1, SCML1, BNIP3L, SPAG9, LEMD3, CNOT8, TBC1D9, GTF2I, CUL4A, ADH5, MTX3, WDR26, TMED8, FLRT2, ZBTB11, ZNF510, SOS1, RACGAP1,
AGK, NHLRC2, COPB2, RB1, ZNF443, POGLUT3, TANK, MSH2, ZNF700, TRAPPC6B, MINDY3, RCN1, RNF146, TXNIP, GOLGA8A, RIC8B, FBXO3, FBXO11, POT1, TRIT1, GPM6B, PDZD8, TCAIM, DLAT, MARCHF6
